CRD-mediated mRNA stabilization
Homo sapiens, Harmonizome dataset GO Biological Process Annotations 2025

An mRNA stabilization process in which one or more RNA-binding proteins associate with a sequence in the open reading frame called the coding region instability determinant (CRD). (Gene Ontology, GO_0070934)

Link: http://amigo.geneontology.org/amigo/term/GO:0070934
Set type: biological process
Association: gene-biological process associations from curated gene annotations
Measurement: association by literature curation

Genes (11):
- HNRNPU (heterogeneous nuclear ribonucleoprotein U)
- SYNCRIP (synaptotagmin binding cytoplasmic RNA interacting protein)
- PAIP1 (poly(A) binding protein interacting protein 1)
- CSDE1 (cold shock domain containing E1)
- IGF2BP1 (insulin like growth factor 2 mRNA binding protein 1)
- DHX9 (DExH-box helicase 9)
- IGF2BP2 (insulin like growth factor 2 mRNA binding protein 2)
- IGF2BP3 (insulin like growth factor 2 mRNA binding protein 3)
- YBX1 (Y-box binding protein 1)
- PABPC1 (poly(A) binding protein cytoplasmic 1)
- HNRNPD (heterogeneous nuclear ribonucleoprotein D)
